peroxiredoxin activity
Xenopus laevis, Gene Ontology annotations

Catalysis of the reaction: [protein]-dithol + ROOH = [protein]-disulfide + H2O + ROH.

Identifier: GO:0051920
Synonyms: PRDX activity; Prx activity
Parent terms: is a peroxidase activity
Child terms with annotated genes: thioredoxin-dependent peroxiredoxin activity (9)
Aspect: molecular function
Evidence codes: IEA electronic annotation

Genes annotated directly: enables, IEA (9):
prdx1.L, prdx1.S, prdx2.L, prdx3.L, prdx3.S, prdx4.L, prdx4.S, prdx6.L, prdx6.S

Further genes annotated to more specific terms (2):
prdx5.L prdx5.S
